Autosomal dominant Charcot-Marie-Tooth disease type 2F
Homo sapiens, Orphanet rare diseases and associated genes

A form of axonal Charcot-Marie-Tooth disease, a peripheral sensorimotor neuropathy, characterized by symmetric weakness primarily occurring in the lower limbs (distal muscles in a majority of cases) and reaching the arms only after 5 to 10 years, occasional and predominantly distal sensory loss and reduced tendon reflexes. It presents with gait anomaly between the 1st and 6th decade and early onset is generally associated to a more severe phenotype which may include foot drop.

Identifier: ORPHA:99940
Parent terms: is a Autosomal dominant Charcot-Marie-Tooth disease type 2

Associated genes (1):
- HSPB1 (heat shock protein family B (small) member 1): disease-causing germline mutation(s), PMID:20301462
